GO term: histone kinase activity
Species: Gallus gallus
Database: Gene Ontology annotations
Description: Catalysis of the transfer of a phosphate group to a histone.
Identifier: GO:0035173
Parent terms: is a protein kinase activity; is a histone modifying activity
Child terms with annotated genes: histone H1 kinase activity (1); histone H2A kinase activity (3); histone H3 kinase activity (8); histone H2B kinase activity (1); histone H2AX kinase activity (5)
Aspect: molecular function
Evidence codes: IBA biological aspect of ancestor; IEA electronic annotation

Genes annotated directly (4):
- CDK1 (cyclin dependent kinase 1): enables, IBA
- GSG2 (germ cell associated 2, haspin): enables, IEA
- BAZ1B (bromodomain adjacent to zinc finger domain 1B): enables, IBA
- CDK2 (cyclin dependent kinase 2): contributes to, IEA

Further genes annotated to more specific terms (14):
- ATM (ATM serine/threonine kinase)
- ATR (ATR serine/threonine kinase)
- BUB1 (BUB1 mitotic checkpoint serine/threonine kinase)
- CDK9 (cyclin dependent kinase 9)
- CHEK1 (checkpoint kinase 1)
- DCAF1 (DDB1 and CUL4 associated factor 1)
- JAK2 (Janus kinase 2)
- PKN3 (protein kinase N3)
- PRKAA2 (protein kinase AMP-activated catalytic subunit alpha 2)
- PRKCA (protein kinase C alpha)
- PRKCB (protein kinase C beta)
- PRKDC (protein kinase, DNA-activated, catalytic polypeptide)
- RPS6KA5 (ribosomal protein S6 kinase A5)
- VRK1 (VRK serine/threonine kinase 1)
